Organism: Xenopus laevis
Source: Alliance of Genome Resources disease annotations
Evidence codes: IEA electronic annotation

Associated genes (2):
- napb.L (NSF attachment protein beta L homeolog): implicated via orthology, IEA based on NAPB (Hsa)
- napb.S (NSF attachment protein beta S homeolog): implicated via orthology, IEA based on NAPB (Hsa)

Disease: developmental and epileptic encephalopathy 107
A developmental and epileptic encephalopathy characterized by onset of seizures in the first months of life, severe global developmental delay, profound intellectual disability, progressive microcephaly, and hypotonia that has material basis in homozygous mutation in the NAPB gene on chromosome 20p11.
Identifier: DOID:0070393
Synonyms: DEE107; early infantile epileptic encephalopathy 107; NAPB-RELATED CONDITION
Parent terms: is a autosomal recessive disease; is a developmental and epileptic encephalopathy
